YY1 (part 2 of 4)
Homo sapiens, Harmonizome dataset ENCODE Transcription Factor Targets

YY1 transcription factor. YY1 is a ubiquitously distributed transcription factor belonging to the GLI-Kruppel class of zinc finger proteins. The protein is involved in repressing and activating a diverse number of promoters. YY1 may direct histone deacetylases and histone acetyltransferases to a promoter in order to activate or repress the promoter, thus implicating histone modification in the function of YY1. [provided by RefSeq, Jul 2008] (NCBI Entrez Gene Database, 7528)

Link: http://www.ncbi.nlm.nih.gov/gene/7528
Set type: transcription factor
Association: target gene-transcription factor associations by binding of transcription factor near transcription start site of gene
Measurement: transcription factor DNA-binding by ChIP-seq

Genes, continued:
CPPED1, CPQ, CPS1, CPSF1, CPSF2, CPSF3, CPSF4, CPSF4L, CPSF6, CPSF7, CPT1A, CPT1C, CPT2, CPTP, CPVL, CPXM1, CPZ, CR1, CR1L, CR2, CRABP2, CRACR2A, CRACR2B, CRADD, CRAMP1,
CRAT, CRB1, CRB2, CRB3, CRBN, CRCP, CREB1, CREB3, CREB3L1, CREB3L2, CREB3L4, CREB5, CREBBP, CREBL2, CREBRF, CREBZF, CREG1, CREG2, CRELD1, CRELD2, CREM, CRH, CRIM1, CRIP1, CRIP2,
CRIP3, CRIPT, CRISPLD1, CRISPLD2, CRK, CRKL, CRLF1, CRLF2, CRLF3, CRLS1, CRMP1, CRNDE, CROCC, CROT, CRPPA, CRSP8P, CRTAP, CRTC1, CRTC2, CRTC3, CRY1, CRY2, CRYAB, CRYBB1, CRYBB2P1,
CRYBG1, CRYBG2, CRYGC, CRYL1, CRYM, CRYZ, CRYZL1, CS, CSAD, CSAG1, CSDE1, CSE1L, CSF1, CSF3, CSGALNACT2, CSHL1, CSK, CSKMT, CSMD2, CSMD3, CSNK1A1, CSNK1A1L, CSNK1A1P1, CSNK1D, CSNK1E,
CSNK1G1, CSNK1G2, CSNK1G3, CSNK2A1, CSNK2A2, CSPG4, CSPP1, CSRNP1, CSRNP2, CSRNP3, CSRP1, CSRP2, CST3, CST6, CST9, CSTB, CSTF1, CSTF2, CSTF2T, CSTF3, CSTPP1, CT55, CT62, CTBP1, CTBP1-DT,
CTBP2, CTBS, CTC1, CTCF, CTCFL, CTDNEP1, CTDP1, CTDSP1, CTDSP2, CTDSPL, CTDSPL2, CTF1, CTH, CTHRC1, CTIF, CTNNA1, CTNNA2, CTNNAL1, CTNNB1, CTNNBIP1, CTNNBL1, CTNND1, CTNND2, CTNS, CTPS1,
CTPS2, CTR9, CTRB1, CTRL, CTSA, CTSB, CTSC, CTSD, CTSF, CTSH, CTSL, CTSO, CTSV, CTSZ, CTTN, CTTNBP2, CTTNBP2NL, CTU1, CTU2, CTXN1, CUEDC1, CUEDC2, CUL1, CUL2, CUL3,
CUL4A, CUL4B, CUL5, CUL7, CUL9, CUTA, CUTC, CUX1, CUX2, CUZD1, CWC15, CWC22, CWC25, CWC27, CWF19L1, CWF19L2, CX3CL1, CXADR, CXCL1, CXCL11, CXCL12, CXCL16, CXCL2, CXCL3, CXCL5,
CXCL8, CXCR3, CXCR4, CXCR5, CXorf38, CXorf58, CXorf65, CXorf66, CXXC1, CXXC4, CXXC5, CYB561, CYB561A3, CYB561D1, CYB561D2, CYB5A, CYB5B, CYB5D1, CYB5D2, CYB5R1, CYB5R2, CYB5R3, CYB5R4, CYB5R5, CYBA,
CYBC1, CYBRD1, CYC1, CYCS, CYFIP1, CYFIP2, CYLD, CYP11A1, CYP1A1, CYP1B1, CYP1B1-AS1, CYP20A1, CYP24A1, CYP26A1, CYP26B1, CYP26C1, CYP27A1, CYP27B1, CYP27C1, CYP2A6, CYP2D6, CYP2R1, CYP2S1, CYP2U1, CYP2W1,
CYP39A1, CYP3A5, CYP46A1, CYP4F11, CYP4F3, CYP4V2, CYP4X1, CYP51A1, CYP7B1, CYREN, CYRIA, CYRIB, CYS1, CYSRT1, CYSTM1, CYTH1, CYTH2, CYTH3, CYTH4, CYTIP, CYTOR, CYYR1, CZIB, D21S2088E, D2HGDH,
DAAM1, DAB1, DAB2, DAB2IP, DACT3, DAD1, DAG1, DAGLA, DAGLB, DALRD3, DANCR, DAP, DAP3, DAPK1, DAPK2, DAPK3, DAPP1, DARS1, DARS2, DAW1, DAZAP1, DAZAP2, DAZL, DBF4, DBF4B,
DBH, DBI, DBIL5P, DBN1, DBNDD1, DBNDD2, DBNL, DBP, DBR1, DBT, DBX1, DCAF10, DCAF11, DCAF12, DCAF13, DCAF15, DCAF16, DCAF17, DCAF4, DCAF4L2, DCAF5, DCAF6, DCAF7, DCAF8, DCAKD,
DCBLD1, DCBLD2, DCDC1, DCDC2, DCHS1, DCK, DCLK1, DCLK2, DCLRE1A, DCLRE1B, DCLRE1C, DCP1A, DCP1B, DCP2, DCPH1, DCPS, DCTD, DCTN1, DCTN2, DCTN3, DCTN4, DCTN5, DCTN6, DCTPP1, DCUN1D1,
DCUN1D2, DCUN1D3, DCUN1D4, DCUN1D5, DCXR, DDA1, DDAH1, DDAH2, DDB1, DDB2, DDHD1, DDHD2, DDI2, DDIAS, DDIT3, DDIT4, DDIT4L, DDN, DDOST, DDR2, DDRGK1, DDTL, DDX1, DDX10, DDX11,
DDX11L1, DDX11L10, DDX11L2, DDX11L9, DDX12P, DDX17, DDX18, DDX19A, DDX19B, DDX20, DDX21, DDX23, DDX24, DDX25, DDX27, DDX28, DDX31, DDX39A, DDX39B, DDX3X, DDX3Y, DDX41, DDX42, DDX46, DDX47,
DDX49, DDX5, DDX50, DDX51, DDX52, DDX53, DDX54, DDX55, DDX56, DDX59, DDX6, DDX60, DDX60L, DEAF1, DECR1, DECR2, DEDD, DEDD2, DEF6, DEF8, DEFA6, DEFB133, DEFB135, DEGS1, DEGS2,
DEK, DELE1, DEMA1, DENND10, DENND10P1, DENND11, DENND1A, DENND1B, DENND1C, DENND2C, DENND2D, DENND3, DENND4A, DENND4B, DENND5A, DENND5B, DENND6A, DENND6B, DENR, DEPDC1, DEPDC1B, DEPDC4, DEPDC5, DEPDC7, DEPP1,
DEPTOR, DERA, DERL1, DERL2, DERL3, DESI1, DESI2, DET1, DEUP1, DEXI, DFFA, DFFB, DGAT1, DGAT2, DGAT2L6, DGCR2, DGCR5, DGCR6, DGCR6L, DGCR8, DGKA, DGKD, DGKE, DGKH, DGKI,
DGKK, DGKQ, DGKZ, DGLUCY, DGUOK, DHCR24, DHCR7, DHDDS, DHDH, DHFR, DHFR2, DHODH, DHPS, DHRS1, DHRS11, DHRS12, DHRS13, DHRS2, DHRS3, DHRS4, DHRS4-AS1, DHRS4L1, DHRS4L2, DHRS7, DHRS7B,
DHRSX, DHTKD1, DHX15, DHX29, DHX30, DHX32, DHX33, DHX34, DHX35, DHX36, DHX37, DHX38, DHX40, DHX57, DHX58, DHX8, DHX9, DIABLO, DIAPH1, DIAPH2, DIAPH3, DICER1, DICER1-AS1, DIDO1, DIMT1,
DIO3, DIP2A, DIP2B, DIP2C, DIPK1A, DIPK1B, DIPK2A, DIRAS1, DIRAS2, DIRC3, DIS3, DIS3L, DIS3L2, DISC1, DISP1, DISP2, DISP3, DIXDC1, DKC1, DKFZP434A062, DKFZP434J0226, DKK1, DKK2, DKK3, DKKL1,
DLAT, DLC1, DLD, DLEU1, DLEU2, DLEU7, DLG1, DLG2, DLG3, DLG4, DLG5, DLGAP1, DLGAP3, DLGAP5, DLK2, DLL1, DLL3, DLL4, DLST, DLX1, DLX2, DLX3, DLX4, DLX5, DLX6,
DMAC2, DMAC2L, DMAP1, DMC1, DMGDH, DMKN, DMPK, DMRT1, DMRT2, DMRT3, DMRTA1, DMRTA2, DMRTB1, DMTF1, DMTN, DMWD, DMXL1, DMXL2, DNA2, DNAAF1, DNAAF11, DNAAF19, DNAAF2, DNAAF3, DNAAF4-CCPG1,
DNAAF5, DNAAF6, DNAAF8, DNAAF9, DNAH10, DNAH11, DNAH14, DNAH3, DNAH6, DNAH7, DNAI1, DNAI7, DNAJA1, DNAJA2, DNAJA3, DNAJA4, DNAJB1, DNAJB11, DNAJB12, DNAJB13, DNAJB14, DNAJB2, DNAJB4, DNAJB5, DNAJB6,
DNAJB8, DNAJB9, DNAJC1, DNAJC10, DNAJC11, DNAJC12, DNAJC13, DNAJC14, DNAJC15, DNAJC16, DNAJC17, DNAJC18, DNAJC19, DNAJC2, DNAJC21, DNAJC22, DNAJC24, DNAJC25, DNAJC25-GNG10, DNAJC27, DNAJC27-AS1, DNAJC28, DNAJC3, DNAJC30, DNAJC4,
DNAJC5, DNAJC6, DNAJC7, DNAJC8, DNAJC9, DNAJC9-AS1, DNAL1, DNAL4, DNALI1, DNASE1, DNASE1L1, DNASE1L3, DNASE2, DNER, DNLZ, DNM1, DNM1L, DNM1P41, DNM1P46, DNM2, DNM3, DNM3OS, DNMBP, DNMT1, DNMT3A,
DNMT3B, DNPEP, DNPH1, DNTTIP1, DNTTIP2, DOC2A, DOC2B, DOC2GP, DOCK1, DOCK10, DOCK11, DOCK2, DOCK4, DOCK5, DOCK6, DOCK7, DOCK8, DOCK8-AS1, DOCK9, DOHH, DOK1, DOK2, DOK3, DOK4, DOK5,
DOK6, DOK7, DOLK, DOLPP1, DONSON, DOP1A, DORIP1, DOT1L, DPAGT1, DPCD, DPEP1, DPEP3, DPF1, DPF2, DPF3, DPH1, DPH2, DPH3, DPH5, DPH6, DPH7, DPM1, DPM2, DPM3, DPP3,
DPP4, DPP7, DPP8, DPP9, DPPA4, DPT, DPY19L1, DPY19L2, DPY19L2P2, DPY19L2P3, DPY19L2P4, DPY19L3, DPY19L4, DPY30, DPYD, DPYSL2, DPYSL3, DPYSL4, DPYSL5, DQX1, DR1, DRAM1, DRAM2, DRAP1, DRAXIN,
DRC1, DRC10, DRC12, DRC2, DRC3, DRC4, DRC7, DRC8, DRC9, DRD1, DRD2, DRD3, DRD4, DRG1, DRG2, DROSHA, DSC2, DSC3, DSCAM, DSCC1, DSCR4, DSCR8, DSCR9, DSE, DSEL,
DSG2, DSN1, DSP, DSTN, DSTYK, DTD1, DTD2, DTL, DTNA, DTNB, DTNBP1, DTWD1, DTWD2, DTX2, DTX3, DTX3L, DTX4, DTYMK, DUOX1, DUOXA1, DUS1L, DUS2, DUS3L, DUS4L, DUSP1,
DUSP10, DUSP11, DUSP12, DUSP13B, DUSP14, DUSP15, DUSP16, DUSP18, DUSP19, DUSP2, DUSP21, DUSP22, DUSP23, DUSP26, DUSP28, DUSP3, DUSP4, DUSP5, DUSP5P1, DUSP6, DUSP7, DUSP8, DUSP9, DUT, DVL1,
DVL2, DVL3, DXO, DYDC1, DYDC2, DYM, DYNC1H1, DYNC1I1, DYNC1I2, DYNC1LI1, DYNC1LI2, DYNC2H1, DYNC2LI1, DYNLL1, DYNLL2, DYNLRB1, DYNLRB2, DYNLT1, DYNLT3, DYRK1A, DYRK1B, DYRK2, DYRK3, DYSF, DZANK1,
DZIP1, DZIP1L, DZIP3, E2F1, E2F2, E2F3, E2F4, E2F5, E2F6, E2F7, E2F8, E4F1, EAF1, EAF2, EAPP, EARS2, EBAG9, EBF1, EBF2, EBF4, EBI3, EBNA1BP2, EBP, EBPL, ECD,
ECE1, ECE2, ECEL1, ECEL1P2, ECH1, ECHDC1, ECHDC2, ECHDC3, ECHS1, ECI1, ECI2, ECM1, ECPAS, ECRG4, ECSIT, ECT2L, EDA, EDA2R, EDAR, EDARADD, EDC3, EDC4, EDEM1, EDEM2, EDEM3,
EDF1, EDIL3, EDN1, EDRF1, EEA1, EED, EEF1A1, EEF1A2, EEF1AKMT1, EEF1AKMT2, EEF1AKMT3, EEF1B2, EEF1D, EEF1DP3, EEF1E1, EEF1E1-BLOC1S5, EEF1G, EEF2, EEF2K, EEF2KMT, EEFSEC, EEIG1, EEIG2, EEPD1, EFCAB10,
EFCAB11, EFCAB12, EFCAB13, EFCAB14, EFCAB6, EFCAB7, EFCC1, EFEMP1, EFEMP2, EFHB, EFHC1, EFHC2, EFHD1, EFHD2, EFL1, EFNA1, EFNA2, EFNA3, EFNA4, EFNA5, EFNB1, EFNB2, EFNB3, EFR3A, EFR3B,
EFS, EFTUD2, EGFEM1P, EGFL7, EGFLAM, EGFR, EGLN2, EGLN3, EGOT, EGR1, EGR2, EGR3, EGR4, EHBP1L1, EHD1, EHD2, EHD3, EHD4, EHF, EHHADH, EHMT1, EI24, EID1, EID2, EID2B,
EID3, EIF1, EIF1AD, EIF1AX, EIF1AY, EIF1B, EIF2A, EIF2AK1, EIF2AK2, EIF2AK3, EIF2AK4, EIF2B1, EIF2B2, EIF2B3, EIF2B4, EIF2B5, EIF2D, EIF2S1, EIF2S2, EIF2S3, EIF3A, EIF3B, EIF3CL, EIF3D, EIF3E,
EIF3F, EIF3G, EIF3H, EIF3I, EIF3J, EIF3K, EIF3L, EIF3M, EIF4A1, EIF4A2, EIF4A3, EIF4B, EIF4E, EIF4E1B, EIF4E2, EIF4E3, EIF4EBP1, EIF4EBP2, EIF4EBP3, EIF4ENIF1, EIF4G1, EIF4G2, EIF4G3, EIF4H, EIF5,
EIF5A, EIF5A2, EIF5B, EIF6, ELAC1, ELAC2, ELANE, ELAPOR1, ELAPOR2, ELAVL1, ELAVL2, ELAVL3, ELF1, ELF3, ELF4, ELF5, ELFN2, ELK1, ELK3, ELK4, ELL, ELL2, ELL3, ELMO1, ELMO2,
ELMO3, ELMOD1, ELMOD2, ELMOD3, ELN, ELOF1, ELOVL1, ELOVL2, ELOVL3, ELOVL4, ELOVL5, ELOVL6, ELOVL7, ELP1, ELP2, ELP3, ELP4, ELP5, ELP6, EMB, EMBP1, EMC1, EMC10, EMC2, EMC3,
EMC4, EMC6, EMC7, EMC8, EMC9, EMD, EME1, EME2, EMG1, EMID1, EMILIN1, EMILIN2, EMILIN3, EML1, EML2, EML3, EML4, EML5, EML6, EMP1, EMP2, EMP3, EMSY, EMX1, EMX2,
EMX2OS, EN1, EN2, ENAH, ENC1, ENDOD1, ENDOG, ENDOU, ENDOV, ENG, ENGASE, ENHO, ENKD1, ENKUR, ENO1, ENO1-AS1, ENO2, ENO3, ENO4, ENOPH1, ENOSF1, ENOX1, ENOX2, ENPP1, ENPP3,
ENPP4, ENPP5, ENSA, ENTPD2, ENTPD3-AS1, ENTPD4, ENTPD5, ENTPD6, ENTPD7, ENTPD8, ENTREP1, ENTREP3, ENY2, EOGT, EOLA1, EOLA2, EOMES, EP300, EP400, EP400P1, EPAS1, EPB41, EPB41L2, EPB41L3, EPB41L4A,
EPB41L4A-AS1, EPB41L4B, EPB41L5, EPC1, EPC2, EPCAM, EPCIP-AS1, EPDR1, EPG5, EPHA1, EPHA10, EPHA2, EPHA3, EPHA4, EPHA5, EPHA6, EPHA7, EPHB1, EPHB2, EPHB3, EPHB4, EPHB6, EPHX1, EPHX2, EPHX3,
EPHX4, EPM2A, EPM2AIP1, EPN1, EPN2, EPN3, EPO, EPOP, EPOR, EPRS1, EPS15, EPS15L1, EPS8, EPS8L1, EPS8L2, EPS8L3, EPSTI1, ERAL1, ERAP1, ERBB2, ERBB3, ERBB4, ERBIN, ERC1, ERC2,
ERCC1, ERCC2, ERCC3, ERCC4, ERCC5, ERCC6, ERCC6L, ERCC6L2, ERCC6L2-AS1, ERCC8, EREG, ERF, ERG28, ERGIC1, ERGIC2, ERGIC3, ERH, ERI1, ERI2, ERI3, ERICH1, ERICH5, ERICH6, ERLEC1, ERLIN1,
ERLIN2, ERMAP, ERMARD, ERMN, ERMP1, ERN1, ERO1A, ERO1B, ERP27, ERP29, ERP44, ERRFI1, ERV3-1, ERVK13-1, ESAM, ESCO1, ESCO2, ESD, ESF1, ESPL1, ESPN, ESPNP, ESR1, ESR2, ESRG,
ESRP1, ESRP2, ESRRA, ESS2, ESX1, ESYT1, ESYT2, ESYT3, ETAA1, ETF1, ETFA, ETFB, ETFDH, ETFRF1, ETHE1, ETNK1, ETNK2, ETNPPL, ETS2, ETV1, ETV2, ETV3, ETV4, ETV5, ETV6,
EVA1B, EVC, EVI2A, EVI2B, EVI5, EVI5L, EVL, EVPL, EVX2, EWSR1, EXD1, EXD2, EXD3, EXO1, EXO5, EXOC1, EXOC2, EXOC3, EXOC3-AS1, EXOC3L1, EXOC3L4, EXOC4, EXOC5, EXOC6B, EXOC7,
EXOC8, EXOG, EXOSC1, EXOSC10, EXOSC2, EXOSC3, EXOSC4, EXOSC5, EXOSC6, EXOSC7, EXOSC8, EXOSC9, EXPH5, EXT1, EXT2, EXTL2, EXTL3, EYA1, EYA2, EYA3, EYA4, EZH1, EZH2, EZR, F10,
F11, F11R, F2, F2R, F2RL1, F2RL3, F3, F5, F7, F8A1, F8A2, F8A3, FA2H, FAAH, FAAH2, FAAP100, FAAP20, FAAP24, FABP1, FABP3, FABP5, FABP5P3, FABP6, FABP7, FADD,
FADS1, FADS2, FADS3, FADS6, FAF1, FAF2, FAH, FAHD1, FAHD2A, FAIM, FAM110A, FAM110B, FAM110C, FAM111A, FAM111B, FAM114A1, FAM114A2, FAM117A, FAM117B, FAM120A, FAM120A2P, FAM120AOS, FAM120B, FAM120C, FAM124A,
FAM124B, FAM131A, FAM131B, FAM131C, FAM133A, FAM133B, FAM135A, FAM138E, FAM13A, FAM13B, FAM13C, FAM149B1, FAM151B, FAM156A, FAM157B, FAM161A, FAM161B, FAM162A, FAM163B, FAM167A, FAM167B, FAM168A, FAM168B, FAM169A, FAM171A1,
FAM171A2, FAM171B, FAM174A, FAM174B, FAM174C, FAM177A1, FAM177B, FAM180B, FAM181B, FAM184A, FAM185A, FAM193B, FAM194C, FAM199X, FAM201A, FAM204A, FAM20A, FAM20B, FAM20C, FAM215A, FAM216A, FAM217B, FAM218A, FAM219A, FAM219B,
FAM220A, FAM221A, FAM221B, FAM222A, FAM222B, FAM227B, FAM229B, FAM234A, FAM234B, FAM241A, FAM241B, FAM24A, FAM24B, FAM24B-CUZD1, FAM27B, FAM27C, FAM32A, FAM3A, FAM3B, FAM3C, FAM43A, FAM43B, FAM47E, FAM47E-STBD1, FAM50A,
FAM50B, FAM53A, FAM53B, FAM53C, FAM66A, FAM66B, FAM66C, FAM66D, FAM76A, FAM76B, FAM78A, FAM78B, FAM81A, FAM81B, FAM86B1, FAM86B2, FAM86C1P, FAM86C2P, FAM86DP, FAM86EP, FAM86FP, FAM86HP, FAM89A, FAM89B, FAM8A1,
FAM90A1, FAM91A1, FAN1, FANCA, FANCB, FANCC, FANCD2, FANCE, FANCF, FANCG, FANCI, FANCL, FANCM, FANK1, FAP, FAR1, FARP1, FARP2, FARS2, FARSA, FARSB, FAS, FAS-AS1, FASN, FASTK,
FASTKD1, FASTKD2, FASTKD3, FASTKD5, FAT1, FAT2, FAT4, FAU, FAXC, FBF1, FBH1, FBL, FBLL1, FBLN1, FBLN2, FBLN7, FBN1, FBN3, FBP1, FBRSL1, FBXL12, FBXL13, FBXL14, FBXL15, FBXL16,
FBXL17, FBXL18, FBXL19, FBXL19-AS1, FBXL2, FBXL20, FBXL21P, FBXL22, FBXL3, FBXL4, FBXL5, FBXL6, FBXL7, FBXL8, FBXL9P, FBXO10, FBXO11, FBXO15, FBXO16, FBXO17, FBXO2, FBXO21, FBXO22, FBXO24, FBXO25,
FBXO27, FBXO28, FBXO3, FBXO30, FBXO31, FBXO32, FBXO33, FBXO34, FBXO36, FBXO38, FBXO4, FBXO40, FBXO41, FBXO42, FBXO43, FBXO44, FBXO45, FBXO46, FBXO47, FBXO48, FBXO5, FBXO6, FBXO7, FBXO8, FBXO9,
FBXW10, FBXW11, FBXW2, FBXW4, FBXW4P1, FBXW5, FBXW7, FBXW8, FBXW9, FCER1G, FCER2, FCF1, FCGR2A, FCGR3A, FCGRT, FCHO1, FCHO2, FCHSD1, FCHSD2, FCMR, FCN3, FCRL4, FCRLA, FCRLB, FCSK,
FDFT1, FDPS, FDX1, FDX2, FDXACB1, FDXR, FECH, FEM1A, FEM1B, FEM1C, FEN1, FER, FER1L4, FER1L6-AS1, FERD3L, FERMT1, FERMT2, FERMT3, FERRY3, FES, FEV, FEZ1, FEZ2, FEZF1, FEZF2,
FFAR1, FFAR4, FGA, FGD2, FGD4, FGD6, FGF1, FGF11, FGF13, FGF14, FGF14-IT1, FGF18, FGF19, FGF2, FGF20, FGF21, FGF22, FGF5, FGF7, FGF7P3, FGF7P6, FGF8, FGF9, FGFBP2, FGFBP3,
FGFR1, FGFR1OP2, FGFR2, FGFR3, FGFR4, FGFRL1, FGG, FGGY, FGR, FH, FHAD1, FHIP1A, FHIP1B, FHIP2A, FHIP2B, FHIT, FHL3, FHOD1, FHOD3, FIBCD1, FIBP, FICD, FIG4, FIGLA, FIGN,
FIGNL1, FIMP1, FIP1L1, FIRRM, FIS1, FITM1, FITM2, FIZ1, FJX1, FKBP10, FKBP11, FKBP14, FKBP15, FKBP1A, FKBP1A-SDCBP2, FKBP1B, FKBP2, FKBP3, FKBP4, FKBP5, FKBP7, FKBP8, FKBP9, FKBPL, FKRP,
FKTN, FLACC1, FLAD1, FLCN, FLI1, FLII, FLJ12825, FLJ13224, FLJ21408, FLJ22184, FLJ25758, FLJ30679, FLJ33534, FLJ33581, FLJ36777, FLJ37035, FLJ39080, FLJ40194, FLJ41941, FLJ42351, FLJ44511, FLNA, FLNB, FLNC, FLOT2,
FLRT2, FLRT3, FLT1, FLT3, FLT3LG, FLVCR1, FLVCR1-DT, FLVCR2, FLYWCH1, FLYWCH2, FMC1, FMN1, FMN2, FMNL1, FMNL2, FMNL3, FMO4, FMO5, FMR1, FMR1NB, FN1, FN3K, FN3KRP, FNBP1, FNBP1L,
FNBP4, FNDC1, FNDC11, FNDC3A, FNDC3B, FNDC4, FNDC5, FNDC8, FNIP1, FNIP2, FNTA, FNTB, FOCAD, FOS, FOSB, FOSL1, FOSL2, FOXA1, FOXA2, FOXA3, FOXB1, FOXB2, FOXC1, FOXD1, FOXD2,
FOXD3, FOXE1, FOXE3, FOXF1, FOXG1, FOXH1, FOXI3, FOXJ1, FOXJ2, FOXJ3, FOXK1, FOXK2, FOXL2, FOXL2NB, FOXM1, FOXN2, FOXN3, FOXN4, FOXO1, FOXO3, FOXO4, FOXP1, FOXP2, FOXP4, FOXQ1,
FOXRED1, FOXRED2, FOXS1, FPGS, FPGT, FPGT-TNNI3K, FPR3, FRA10AC1, FRAS1, FRAT1, FRAT2, FREM1, FREM2, FREY1, FRG1, FRG1BP, FRK, FRMD3, FRMD5, FRMD6-AS1, FRMD8, FRMPD1, FRRS1, FRRS1L, FRS2,
FRS3, FRY, FRYL, FRZB, FSAF1, FSBP, FSCN1, FSD1, FSD1L, FSD2, FSIP1, FSIP2, FST, FSTL1, FSTL3, FSTL4, FTCD, FTCDNL1, FTH1, FTL, FTO, FTSJ1, FTSJ3, FTX, FUBP1,
FUBP3, FUCA1, FUCA2, FUNDC1, FUNDC2, FUOM, FURIN, FUS, FUT1, FUT2, FUT4, FUT5, FUT6, FUT8, FUT9, FUZ, FXN, FXR1, FXR2, FXYD3, FXYD5, FXYD6, FXYD6-FXYD2, FXYD7, FYB2,
FYCO1, FYN, FYTTD1, FZD1, FZD2, FZD3, FZD4, FZD5, FZD6, FZD7, FZD8, FZD9, FZR1, G0S2, G2E3, G3BP1, G3BP2, G6PC1, G6PC3, G6PD, GAA, GAB1, GAB2, GAB3, GABARAP,
GABARAPL1, GABARAPL2, GABBR2, GABPA, GABPB1, GABPB1-IT1, GABPB2, GABRA1, GABRA5, GABRB1, GABRD, GABRE, GABRQ, GAD1, GAD2, GADD45A, GADD45B, GADD45G, GADD45GIP1, GAGE12F, GAGE2C, GAGE2E, GAGE4, GAGE5, GAGE7,
GAK, GAL, GAL3ST2, GAL3ST3, GAL3ST4, GALC, GALE, GALK1, GALK2, GALM, GALNS, GALNT10, GALNT11, GALNT12, GALNT13, GALNT14, GALNT16, GALNT18, GALNT2, GALNT3, GALNT4, GALNT5, GALNT6, GALNT7, GALR3,
GALT, GAMT, GAN, GANAB, GANC, GAP43, GAPDH, GAPVD1, GAR1, GAREM1, GAREM2, GARIN5A, GARNL3, GARRE1, GARS1, GART, GAS1, GAS2, GAS2L1, GAS2L3, GAS5, GAS6, GASK1A, GATA2, GATA3,
GATA4, GATA5, GATA6, GATAD1, GATAD2A, GATAD2B, GATB, GATC, GATD1, GATD3, GATM, GBA1, GBA1LP, GBA2, GBE1, GBF1, GBGT1, GBP3, GBX1, GBX2, GCA, GCAT, GCC1, GCC2, GCDH,
GCFC2, GCG, GCGR, GCH1, GCHFR, GCKR, GCLC, GCLM, GCN1, GCNT3, GCSAM, GCSAML, GCSH, GDA, GDAP1, GDAP1L1, GDAP2, GDE1, GDF1, GDF11, GDF15, GDF5, GDF7, GDF9, GDI1,
GDI2, GDPD1, GDPD2, GDPD3, GDPD4, GDPD5, GDPGP1, GEM, GEMIN2, GEMIN4, GEMIN5, GEMIN6, GEMIN7, GEMIN8, GEMIN8P4, GEN1, GET3, GET4, GFER, GFI1, GFI1B, GFM1, GFM2, GFOD1, GFOD2,
GFPT1, GFRA1, GFRA2, GFRA3, GGA1, GGA2, GGA3, GGACT, GGCT, GGCX, GGH, GGN, GGNBP1, GGNBP2, GGPS1, GGT7, GH1, GH2, GHDC, GHITM, GHR, GHRL, GHRLOS, GHSR, GID4,
GID8, GIGYF2, GIMAP2, GIMAP6, GIMAP8, GIN1, GINM1, GINS1, GINS2, GINS3, GINS4, GIP, GIPC1, GIPC2, GIPC3, GIPR, GIT1, GIT2, GJA1, GJA10, GJA3, GJB1, GJB2, GJB3, GJB7,
GJC1, GJC2, GJD3, GK, GK5, GKAP1, GLA, GLB1, GLB1L, GLB1L2, GLB1L3, GLCCI1, GLCE, GLDC, GLDN, GLE1, GLG1, GLI1, GLI3, GLI4, GLIPR1, GLIPR1L1, GLIPR1L2, GLIPR2, GLIS2,
GLIS3, GLMN, GLO1, GLOD4, GLOD5, GLP1R, GLRA1, GLRA2, GLRA3, GLRX, GLRX2, GLRX3, GLRX5, GLS, GLS2, GLT8D1, GLT8D2, GLTP, GLTPD2, GLUD1, GLUD2, GLUL, GLYATL1, GLYCTK, GLYR1,
GM2A, GMCL1, GMDS, GMEB1, GMEB2, GMFB, GMFG, GMIP, GMNC, GMNN, GMPPA, GMPPB, GMPR, GMPR2, GMPS, GNA11, GNA12, GNA13, GNA14, GNAI1, GNAI2, GNAI3, GNAL, GNAO1, GNAO1-AS1,
GNAQ, GNAS-AS1, GNAT1, GNAT2, GNAZ, GNB1, GNB1L, GNB2, GNB4, GNG10, GNG11, GNG12, GNG2, GNG3, GNG4, GNG5, GNG7, GNG8, GNGT2, GNL2, GNL3, GNL3L, GNMT, GNPAT, GNPDA1,
GNPDA2, GNPNAT1, GNPTAB, GNPTG, GNRHR2, GNS, GOLGA1, GOLGA2, GOLGA3, GOLGA4, GOLGA5, GOLGA7, GOLGA7B, GOLGA8A, GOLGA8B, GOLGB1, GOLIM4, GOLM1, GOLM2, GOLPH3, GOLPH3L, GOLT1A, GOLT1B, GON4L, GON7,
GOPC, GORAB, GORASP1, GORASP2, GOSR1, GOSR2, GOT1, GOT2, GP1BA, GP1BB, GP6, GPAA1, GPALPP1, GPAM, GPAT3, GPAT4, GPATCH1, GPATCH11, GPATCH2, GPATCH2L, GPATCH3, GPATCH4, GPATCH8, GPBP1, GPBP1L1,
GPC1, GPC2, GPC3, GPC4, GPC5, GPC6, GPCPD1, GPD1L, GPD2, GPER1, GPHN, GPHRA, GPHRB, GPI, GPIHBP1, GPKOW, GPM6A, GPM6B, GPN1, GPN2, GPN3, GPR107, GPR108, GPR132, GPR135,
GPR137, GPR137B, GPR137C, GPR142, GPR146, GPR148, GPR15, GPR150, GPR153, GPR155, GPR156, GPR157, GPR158, GPR15LG, GPR160, GPR162, GPR173, GPR176, GPR180, GPR183, GPR19, GPR20, GPR25, GPR26, GPR27,
GPR3, GPR35, GPR37, GPR39, GPR45, GPR55, GPR6, GPR62, GPR63, GPR65, GPR68, GPR78, GPR82, GPR85, GPR87, GPR88, GPRASP2, GPRASP3, GPRC5A, GPRC5B, GPRC5C, GPRIN1, GPRIN2, GPS1, GPS2,
GPSM1, GPSM2, GPT, GPT2, GPX1, GPX2, GPX3, GPX4, GPX7, GPX8, GRAMD1A, GRAMD1C, GRAMD2A, GRAP2, GRB10, GRB14, GRB2, GRB7, GREB1L, GREM1, GREM2, GRHL1, GRHL2, GRHPR, GRIA2,
GRIA3, GRIA4, GRID2, GRIK2, GRIK4, GRIK5, GRIN1, GRIN2A, GRIN2B, GRIN3A, GRIN3B, GRINA, GRIPAP1, GRK2, GRK3, GRK4, GRK5, GRK6, GRM1, GRM2, GRM4, GRM7, GRM8, GRN, GRP,
GRPEL1, GRPEL2, GRPR, GRSF1, GRTP1, GRWD1, GSAP, GSC, GSC2, GSDMB, GSDMD, GSDME, GSE1, GSK3A, GSK3B, GSN, GSPT1, GSPT2, GSR, GSS, GSTA2, GSTA4, GSTCD, GSTK1, GSTM1,
GSTM2, GSTM3, GSTM4, GSTO1, GSTO2, GSTP1, GSTT1, GSTZ1, GSX1, GSX2, GTF2A1, GTF2A2, GTF2B, GTF2E1, GTF2E2, GTF2F1, GTF2F2, GTF2H1, GTF2H2, GTF2H2B, GTF2H2C, GTF2H2C_2, GTF2H3, GTF2H5, GTF2I,
GTF2IP1, GTF2IRD1, GTF2IRD2, GTF2IRD2B, GTF3A, GTF3C1, GTF3C2, GTF3C3, GTF3C4, GTF3C5, GTF3C6, GTPBP1, GTPBP10, GTPBP2, GTPBP3, GTPBP4, GTPBP8, GTSE1, GTSE1-DT, GTSF1, GTSF1L, GUCD1, GUCY1A2, GUCY1B1, GUCY2EP,
GUF1, GUK1, GULP1, GUSB, GUSBP1, GUSBP11, GUSBP2, GUSBP3, GUSBP4, GUSBP5, GXYLT1, GXYLT2, GYG1, GYG2, GYG2P1, GYPA, GYPB, GYPC, GYPE, GYS1, H1-0, H1-1, H1-10, H1-10-AS1, H1-2,
H1-3, H1-4, H1-5, H1-9P, H19, H2AB1, H2AB2, H2AB3, H2AC11, H2AC12, H2AC13, H2AC14, H2AC15, H2AC16, H2AC17, H2AC18, H2AC19, H2AC20, H2AC21, H2AC25, H2AC4, H2AC6, H2AC7, H2AC8, H2AJ,
H2AX, H2AZ1, H2AZ2, H2BC10, H2BC11, H2BC12, H2BC13, H2BC14, H2BC15, H2BC17, H2BC18, H2BC20P, H2BC21, H2BC26, H2BC3, H2BC4, H2BC5, H2BC6, H2BC7, H2BC8, H2BC9, H3-3A, H3-3B, H3C1, H3C10,
H3C11, H3C12, H3C13, H3C14, H3C15, H3C2, H3C3, H3C4, H3C6, H3C7, H3C8, H3P6, H4C1, H4C11, H4C12, H4C13, H4C14, H4C15, H4C16, H4C2, H4C3, H4C4, H4C5, H4C6, H4C8,
H4C9, H6PD, HAAO, HABP4, HACD1, HACD2, HACD3, HACD4, HACE1, HACL1, HACL2, HADH, HADHA, HADHB, HAGH, HAGHL, HAND1, HAND2, HAND2-AS1, HAO2, HAP1, HAPLN1, HAPLN2, HAPLN3, HAPLN4,
HAPSTR1, HARBI1, HARS1, HARS2, HAS2, HAS3, HASPIN, HAT1, HAUS1, HAUS2, HAUS3, HAUS4, HAUS5, HAUS6, HAUS7, HAUS8, HAVCR1, HAVCR2, HAX1, HBA1, HBA2, HBBP1, HBEGF, HBP1, HBQ1,
HBS1L, HBZ, HCAR1, HCCS, HCFC1, HCFC1R1, HCFC2, HCG11, HCG18, HCG25, HCG4, HCK, HCLS1, HCN1, HCN2, HCN3, HCN4, HCRT, HCRTR1, HCST, HDAC1, HDAC10, HDAC11, HDAC2, HDAC3,
HDAC4, HDAC5, HDAC6, HDAC7, HDAC8, HDAC9, HDDC2, HDDC3, HDGF, HDGFL2, HDGFL3, HDHD2, HDHD3, HDHD5-AS1, HDIP1, HDLBP, HDX, HEATR1, HEATR3, HEATR5A, HEATR5B, HEATR6, HEBP1, HEBP2, HECA,
HECTD1, HECTD2, HECTD3, HECTD4, HECW1, HECW2, HEG1, HELB, HELLS, HELQ, HELT, HELZ, HELZ2, HEMK1, HEMK2, HENMT1, HEPACAM, HEPH, HERC1, HERC2, HERC2P2, HERC2P3, HERC3, HERC4, HERC5,
HERC6, HERPUD1, HERPUD2, HES1, HES2, HES3, HES4, HES5, HES6, HES7, HEXA, HEXA-AS1, HEXB, HEXD, HEXIM1, HEXIM2, HEY1, HEY2, HEYL, HFE, HFM1, HGFAC, HGH1, HGS, HGSNAT,
HHAT, HHATL, HHEX, HHIPL2, HIBADH, HIBCH, HIC1, HIC2, HID1, HIF1A, HIF1A-AS2, HIF1AN, HIGD1A, HIGD2A, HIGD2B, HIKESHI, HILPDA, HINFP, HINT1, HINT2, HINT3, HIP1, HIP1R, HIPK1, HIPK2,
HIPK3, HIRA, HIRIP3, HIVEP1, HIVEP2, HIVEP3, HJURP, HJV, HK2, HLA-DQA1, HLA-DRB5, HLA-E, HLA-H, HLA-L, HLCS, HLF, HLTF, HLX, HM13, HMBOX1, HMBS, HMCES, HMCN1, HMG20A, HMG20B,
HMGA1, HMGA2, HMGB1, HMGB2, HMGB3, HMGCL, HMGCLL1, HMGCR, HMGCS1, HMGN1, HMGN2, HMGN3, HMGN4, HMGN5, HMGXB3, HMGXB4, HMHB1, HMMR, HMOX1, HMOX2, HMSD, HMX2, HMX3, HNF1A, HNF1A-AS1,
HNF1B, HNF4A, HNMT, HNRNPA0, HNRNPA1, HNRNPA1L2, HNRNPA1P10, HNRNPA2B1, HNRNPA3, HNRNPAB, HNRNPC, HNRNPCL1, HNRNPD, HNRNPDL, HNRNPF, HNRNPH1, HNRNPH2, HNRNPH3, HNRNPK, HNRNPL, HNRNPLL, HNRNPM, HNRNPR, HNRNPU, HNRNPUL1,
HNRNPUL2, HNRNPUL2-BSCL2, HOATZ, HOMER1, HOMER2, HOMER3, HOMEZ, HOOK1, HOOK2, HOOK3, HOTAIRM1, HOTTIP, HOXA1, HOXA10, HOXA10-HOXA9, HOXA11, HOXA13, HOXA2, HOXA4, HOXA5, HOXA7, HOXA9, HOXB2, HOXB3, HOXB4,
HOXB5, HOXB6, HOXB7, HOXB8, HOXB9, HOXC10, HOXC11, HOXC13, HOXC4, HOXC5, HOXC6, HOXC9, HOXD1, HOXD10, HOXD11, HOXD12, HOXD13, HOXD3, HOXD8, HOXD9, HP1BP3, HPCA, HPCAL1, HPD, HPDL,
HPF1, HPGD, HPGDS, HPN, HPRT1, HPS1, HPS3, HPS4, HPS5, HPS6, HPSE, HR, HRAS, HRC, HRCT1, HRH1, HRH3, HRK, HROB, HS1BP3, HS2ST1, HS3ST1, HS3ST2, HS3ST3A1, HS3ST3B1
